# NAD+-protein mono-ADP-ribosyltransferase activity

Organism: Xenopus laevis
Source: Gene Ontology annotations
Aspect: molecular function
Evidence codes: ISS sequence or structural similarity

Catalysis of the reaction: amino acyl-[protein] + NAD+ = H+ + (ADP-D-ribosyl)-amino acyl-[protein] + nicotinamide.

Genes annotated directly (1):
- parp1.L (poly(ADP-ribose) polymerase 1 L homeolog): enables, ISS

Further genes annotated to more specific terms (5):
art1.L, art1.S, art5.L, art5.S, XB5799088.L

Identifier: GO:1990404
Synonyms: protein ADP-ribosylase activity; protein mono-ADP-ribosyltransferase activity
Parent terms: is a pentosyltransferase activity; is a catalytic activity, acting on a protein
Child terms with annotated genes: NAD+-protein-arginine ADP-ribosyltransferase activity (5); NAD+-protein-serine ADP-ribosyltransferase activity (1); NAD+-protein-aspartate ADP-ribosyltransferase activity (1); NAD+-protein-glutamate ADP-ribosyltransferase activity (1); NAD+-protein-tyrosine ADP-ribosyltransferase activity (1); NAD+-protein-histidine ADP-ribosyltransferase activity (1)
